Transcription factor: ZBTB6 (zinc finger and BTB domain containing 6)
Species: Homo sapiens
Database: ChEA3 tissue library, skin
Content: genes co-expressed with the factor in samples of this tissue

Co-expressed genes (300):
RAB14, PPP4R3A, SIAH1, PPP1R2, PLEKHF2, CLINT1, TSPAN13, PCMTD1, RAB6A, NAB1, ANKRD46, XK, CLDN8, NAP1L2, HIPK1, KIF21A, GCH1, POLR2M, ZBTB18, FEM1B, PREPL, OTUD1, CLCN3, CD9, P2RY1,
SLC19A2, YTHDC1, CPEB2, SMIM13, FAM135A, ID4, CLDND1, BTC, PAQR3, PDCD4, LRRC1, RP11-569G9.7, GATM, MKRN1, RMND5A, CD1A, NPTN, NPY1R, H3-3A, ARHGEF35, ZFAND6, CLPX, PHYHIPL, CTDSPL2, PRKAA1,
AADACL2, CH507-9B2.9, CCDC152, GALNT1, CDC37L1, BCL11B, PPM1B, RWDD4, FBXW7, CMPK1, PANK1, ZNF273, GIPC2, AFTPH, NDUFA5, RAB1A, AP1AR, TRA2A, CD1E, STK24, NEBL, LSM14A, SRSF2, C2orf69, RNF149,
YTHDF2, MAP4K5, EGLN1, TMPRSS11GP, RP11-35D5.4, MIER3, ADSS2, VBP1, ZC2HC1A, AXIN2, MMD, CLEC2A, C11orf71, RALA, CNOT6, PI4K2B, GJA1, REST, MAT2B, LDLRAD3, IPMK, TFAP2C, TMEM168, ZRANB2, RAB10,
TRIT1, TNFRSF13C, PRRC1, GLCCI1, MBTD1, SLC22A3, USP6, GRIP1, SPAG16, HAL, PPP6C, ARHGAP12, IL33, PPP1R14C, GCA, MEAF6, CA13, TUSC1, ENDOU, PLEKHA1, OSBPL8, KLRF2, NDFIP2, VPS36, CUL4A,
P2RY14, OARD1, ETV3, RETREG1, RIOX2, RERGL, KMT2E, MRFAP1L1, PSMD5, CHPT1, ZBTB33, SMARCAD1, KLF5, OTUD7A, TMED2, PCDHB4, YTHDF1, MPP7, NHLH2, FAM76B, SMNDC1, YTHDC2, RAP2A, SH3BP2, TIFA,
LMBRD2, REEP1, NMNAT3, COIL, MAL2, NUDT4, RAD23B, CPEB3, RPL23, SLC22A5, RNF11, MYO6, TMEM106B, GPBP1L1, MOB1B, CCL15-CCL14, FBXO3, TPRG1, ZNF418, SRRM1, CDC42SE2, BRWD3, MYB, SHTN1, YPEL2,
ITPRID2, SLC49A4, FOXQ1, FZD6, ZNF711, CD2AP, KIF13A, ANKRD62P1, UBE4B, TTC32, MYLK4, ARL5A, MAF, CLCN4, SPIN4, FDX1, GLTP, CNTNAP3B, AC025335.1, GAN, PPP3CB, ANGPTL5, MAP3K1, SLC30A9, IKZF5,
CMTM6, UBE2E2, ITM2A, SPOPL, ACADL, MSL2, ATF1, RALYL, TMEM9B, SGPP1, H3-3B, TMEM64, RUNDC3B, MTHFD2L, SS18L1, BPIFC, GRHL2, SLC28A3, ZBTB43, KLRA1P, OBI1, AFF1, CCNT1, NIPAL1, RTN1,
CDX4, RAB11A, TANC1, UNC5CL, MREG, CARNMT1, CTD-2287O16.1, ZNF548, CNTD1, FAM153A, PEX11B, MBNL2, SERPINB13, ATP1B1, CLIP4, TET3, DLG2, ACBD3, HECA, CLDN16, GABARAPL2, GRSF1, TRAPPC6B, HOOK1, KDM2B,
PUS7, HYCC2, TNFRSF19, BCAP29, DYNC1LI2, ABCD3, ZC3H11A, NMU, PCF11, TMEM65, IMPACT, RPS20, MAGT1, ZNRF2, ARGLU1, RAB28, TUFT1, MTATP6P26, GTF2A1, SNX16, ARL6IP6, MTND5P26, RAB3D, RASA2, GNAI1,
OR7E28P, BCL11A, ZNF677, TAPT1, HEY2, ZBTB14, RPL22, KRT77, GOLPH3, NADK2, UBP1, SLC15A1, PTMA, AK4, HESX1, CMTR2, C5orf46, ISOC1, LRATD1, L3MBTL4, EPS15, WIF1, RASAL2, PTPRO, CTNNBIP1
